Organism: Homo sapiens
Source: ChEA3 tissue library, circulatory
Content: genes co-expressed with the factor in samples of this tissue

Co-expressed genes (300):
TATDN2P3, TNNI3, MYH7B, HHATL, LRRC2, CAV3, MYOM1, B4GALNT3, ASB10, CKM, RP11-693N9.1, LMOD2, RBM20, RPL3L, TXLNB, DUSP26, TNNC1, TPST2P1, MAN1A2P1, CFAP61, CPT1B, HRC, LARP4P, RBM24, PRSS45P,
RPL7P3, LRRC14B, RORC, MYOM2, DIPK1C, HMGCS2, TUBB4BP5, RP11-96A1.4, CH17-472G23.4, KBTBD13, COX6A2, PAIP2B, KLHL38, PACRG, ASB11, CKMT2, C10orf62, AF121897.4, TBX20, SLC25A4, MTUS2, SPHKAP, C14orf180, DPF3, ALPK2,
RP11-141C7.2, AC009313.2, LARGE1, MYOZ2, FBXO40, SLC4A3, ART3, VXN, DHRS7C, ITGA9, RP11-666A20.3, PRSS42P, RP11-203L2.3, RETREG1, KCNH2, SLC26A9, PIP5K1B, FXYD1, RP1-206D15.5, TCAP, SORBS1, PRSS50, ADCY5, QRFPR, TNNI3K,
RP11-30P21.2, C10orf71, HFM1, RP11-56H7.2, DAB1, TPO, RPL5P14, LARP7P4, LRRN1, CACNB2, TRIM63, ABRA, WNK2, SMIM5, USP2, HMGN1P16, PDZD2, LDHD, FABP3, SMYD2, SLC19A2, RP11-507J18.1, OR6U2P, MYH7, RP11-618N24.1,
OBSCN, MYL3, PRSS44P, CRYM, MYL2, TNNT2, TACC2, TESC, RD3L, TMOD1, HAND1, ADHFE1, ROPN1B, PRDM16, CDIN1, KLF15, IRX3, SLC2A4, TENM2, CTNNA3, PNPLA7, GPAT3, ADPRHL1, DSCAML1, RP11-83M16.4,
YBX2, EGF, PPARGC1A, SLC8A1, MYBPC3, AASS, PKP2, FN3K, KIF1A, RP11-648L3.1, RPL21P47, WI2-1896O14.1, MYH14, GPR17, MROH5, GULOP, RP11-1081M5.3, RP11-1082L8.1, PER1, CYP2J2, LRRC39, SLC2A3P2, RNF207, TRIM54, CFL1P3,
CTNND2, PTP4A3, ACE2, PRODH, RP11-588F10.1, CSNK1A1P1, PGAM2, RP11-748L13.2, HSPB3, MLIP, TSPOAP1, FAM151A, AKAP19, SGCA, CRY2, NDRG2, TNNT3, NMRK2, IGSF9B, RP11-597M17.2, KLHL40, SPTB, GALNT17, SLC5A1, RP11-174O3.3,
MICAL3, SMPX, ARHGAP10, RP11-93H12.3, SCN5A, CBX7, RP11-19P22.10, DIRAS1, IP6K3, SRL, SLC27A6, SDAD1P4, CTB-50L17.14, TRPM7, SORBS2, ACTN2, LCN10, ATP1A3, PRKAA2, CTD-2183H9.7, CCDC141, OPLAH, KLHL31, SLC41A1, PLIN5,
RP11-541H12.1, UBE2V1P7, MTND1P21, PRELID1P2, RYR2, FAM20A, RP11-478B11.2, TATDN2P1, CASZ1, RP11-50O21.1, RP4-597J3.1, PPP1R9A, MARK3, DPY19L2, RP11-106M3.2, DMD, ECM1P2, RBFOX1, NANOGP4, MEF2A, CYP4A27P, NR4A1, PIK3R1, THNSL2, EPHX2,
KCNQ1, STOX2, BMPR1AP1, PLCXD3, ADAMTS5, PARM1, DES, CPEB4, POPDC2, MIPEPP1, GKAP1, CRYAB, RP11-315D13.1, RP1-302D9.5, FXYD2, UNC45B, CLGN, ADCY1, GABRB1, PFKFB2, PPARGC1B, HIF3A, F8, MYZAP, RP11-812D23.1,
FHL2, LRRC37A15P, SLC25A27, HEATR4, KLHL24, LPL, AKAP13, MB, MXI1, RP11-415I12.2, RP11-65E10.1, APOBEC2, OR6C64P, NRAP, TCEA3, NR4A3, USP13, CKB, NEXN, CAMK2A, CASQ2, LGI4, GFRA1, UBE2L2, FHIP1A,
GRID1, SGCG, KIAA1614, SLC45A4, OBSL1, PDE4DIP, CBLB, CDK18, ZNF106, RNF103, SYNDIG1, LDB3, ABCC5, ANK2, APOD, VDAC1P12, KCNJ8, COBL, LAMA2, KRABD3, SLC7A8, NPY6RP, SLC34A3, PLN, ALDH6A1

Transcription factor: IRX4 (iroquois homeobox 4)
